GO term: calcium ion sequestering activity
Species: Caenorhabditis elegans
Database: Gene Ontology annotations
Description: Binding to a calcium ion to prevent it from interacting with other partners or to inhibit its localization to the area of the cell or complex where it is active.
Identifier: GO:0140314
Parent terms: is a metal ion sequestering activity
Aspect: molecular function
Evidence codes: IBA biological aspect of ancestor

Genes annotated directly (1):
- csq-1 (Calsequestrin): enables, IBA
